superficial stratum of r10Tr
Mus musculus (genes given as human orthologs), Harmonizome dataset Allen Brain Atlas Adult Mouse Brain Tissue Gene Expression Profiles

Set type: tissue
Association: gene-tissue associations by differential expression of gene across tissues
Measurement: gene expression by in situ hybridization

High expression (914):
DDA1, CNFN, PFKFB1, PAX8, C16orf54, LRP12, TNS4, SPATC1L, SYNE4, CHRNE, PLA2G12A, NMU, KRT81, SART1, GIMAP1-GIMAP5, TLCD3B, ANKRD13C, GPANK1, PTGFR, VARS2, PLCD4, PIK3R6, RRH, ATP9A, TNNI2,
CAPG, FBXO36, PLA2G2D, GEMIN7, SERTAD3, IVD, AFM, POLD3, NAT10, ZNF438, OSGEPL1, HOXB6, THG1L, FNDC7, F2RL2, ADAMTS20, TCEANC2, PTRH1, DLX3, CCDC87, TICAM2, POLM, GP2, TRMT2B, ING5,
EBF1, RARRES1, SHLD2, HSP90AB1, ZNF384, PCDHB2, CBX1, E2F4, TAF13, NFAM1, MICU3, RAB38, STPG3, YOD1, GLYAT, ASB6, CMC1, GALNT6, PODN, TRIM29, GRIK4, TMED6, ELAC2, TEN1, MUM1,
PPP2R5E, TAS1R3, CLDN17, PMS2, SEMA5B, SPATA20, IKZF4, CEP57L1, PCDHB11, RALGPS1, PPAN, EP400, COXFA4L3, KIAA0930, TGFBRAP1, UBXN7, NUBP1, TBCB, MORC4, RSPO4, PTPN7, H2AJ, PROX2, KIAA2013, PAIP2,
POU3F2, ATG16L2, SHROOM2, GLP2R, TXLNG, OSER1, RALBP1, TBC1D12, CDKN2AIP, ENTPD7, SUPT16H, UBTD1, BAZ1B, CFAP300, MIDEAS, NDUFA12, EVI2A, KCNA1, TMEM171, GABPB1, CTR9, CA13, POC5, CENPL, LMO4,
DHCR7, PAQR3, DUSP28, RILP, CR1L, SLC60A2, KANSL1L, HABP4, ZNF24, ERICH6B, CBFA2T2, TRIM2, DKC1, ZNF729, ARID5B, SMIM3, FLVCR2, PI4K2A, CYP4F8, SERPINB1, ATP6V1G1, CBX3, GFER, KMT2B, MISP,
LPAR6, ZBTB37, IL18RAP, ZNF354C, ARSI, VEGFA, ARPC5L, AMOTL2, C19orf81, STK35, IWS1, MC4R, TOR1AIP1, KCNQ1, H2BC18, CNOT6, RBM19, UBAC1, USP31, ACTR10, TROAP, FOXR2, TIMM21, GEN1, FASTKD1,
MAPK13, ASPRV1, IFT88, DCAF10, LYZL6, HOXB1, SLC71A2, HORMAD2, SLC45A4, HHIPL1, CHP2, C14orf39, HOXA5, SLC44A1, KIAA0825, TOMM40, CHIC2, ZNF592, CARD19, SNRPD1, MEIS3, ASIC1, CRAMP1, RUVBL2, SCUBE3,
HOXB5, GABRA2, ZNF280C, MRPL45, NEK4, HPD, MRTO4, APOA4, PDCD10, SAMD4A, TIMM9, UBASH3A, NEURL3, PLK1, NAT9, GLUD1, EPHA10, VAX2, ERBB3, EBF3, SCFD2, C16orf95, TBX20, TNFSF13B, TIMM17A,
SEMA6B, HTR5A, EID2B, PICK1, CLUH, SEPTIN10, LYG1, BICD2, IBSP, EMID1, PTCRA, ABCA5, HSD17B1, ASXL2, TAF2, GUCA2A, ITGBL1, EFCC1, IQCB1, HIGD1B, PTHLH, FNBP4, PDLIM2, SEPHS2, RABEP2,
DDIT4, LITAF, GLOD5, GUCD1, ADAP2, IQSEC3, NPPC, HSDL1, CCDC121, KIF6, GOLT1B, TSEN2, ZNF585A, HSPB6, TCAF2, SLC22A8, ERCC4, SETD1A, CHGA, ASCC3, MPZ, LYSMD2, PHOX2B, SSRP1, SNPH,
SPZ1, ADAMTS5, FBXO24, RSAD1, BICRA, RPS20, PPEF1, DBX2, UCK2, TLCD3A, KARS1, TSHZ1, BCL2L15, PPHLN1, GK2, GATA2, C1orf216, IFNAR1, MOS, CAMTA1, EIF3A, SZRD1, SCN4A, BRMS1, VWA5B2,
IKZF1, TOPORS, PFKFB3, CD274, ABRAXAS1, RASSF7, PRPF6, STAT5A, CCDC120, CCDC59, TAS2R41, MAPK6, CIAO1, POLG2, RAB10, GPR21, C5AR2, RUNDC1, IQGAP3, DCAF12L2, AAMDC, SLC22A6, TTLL1, STAC2, CHD6,
ST8SIA1, FBXO31, SMIM24, MLXIP, KCNIP1, FAF1, CDX2, EIF1AY, GM2A, KANSL3, CLGN, SLC40A1, GADD45B, CREB3L2, SFMBT2, LEPROTL1, TKFC, DVL2, NECTIN4, RPL7A, ANKRD16, TRPM2, IKZF3, FBN2, AASS,
URGCP, NAP1L2, MBP, SRM, RPS19BP1, BAZ1A, ARK2N, SLC12A5, PCDHB15, CYB561A3, ADAM9, TIFAB, INTS1, GAS2, ARRDC3, STRA8, HOXA3, SALL3, TC2N, RTP1, CITED1, ALKBH6, RANBP17, THUMPD2, KCNV1,
HMGCLL1, ACER2, GAB3, PPP2R1A, ADCY4, NR1D2, PLK4, PYCR3, SLC34A1, FAP, HOXA4, RASAL3, PCYOX1L, ELMOD3, EIF2B3, ISX, GDI2, WASF2, FAM168B, ZNF292, DOK1, TRAM1L1, USP36, SULT1B1, TAF1B,
DOCK8, CITED2, NKIRAS2, INTS2, TNRC18, FYTTD1, LRIG2, FAIM, ADGRG3, MRPL13, PPWD1, MAP3K14, NR1H2, TMEM242, DCLRE1A, BAZ2A, SPG7, CYP26B1, RNASEH2A, PGAP1, ACBD6, BCL7B, MRPL37, WDTC1, KRT79,
CD177, BFSP1, OR6B1, LDLRAP1, CFAP263, LOC100652824, LARP4B, ZDHHC1, PSCA, KIRREL1, PTGIR, PRKCQ, BRWD3, ETV6, CAMSAP3, TMIE, NAIF1, HOXC6, MAT1A, UGP2, BCAS2, SLC16A11, ACOXL, ADAM7, COPS7B,
IMPDH1, FAM171A2, HTR2B, USP42, PRELID3A, KLC4, TFAP2A, IL33, FUT7, NARS1, WDR41, SNED1, MAP1A, BDKRB2, CLPTM1, AIPL1, HOXA2, ZC3H6, SMNDC1, ERBB2, FHIP1B, HOXA7, SEPTIN14, PGF, BTBD16,
DEF6, C5AR1, SYNJ1, PRKAR1A, FBXL17, WNT5B, ZKSCAN1, SVOPL, GABRA3, PPP1R16A, PGLYRP1, GJA8, ZCCHC7, KRT76, CPSF3, GBX1, CARNS1, RGL2, FN3K, ADGRL2, RPL6, GNA13, IRX3, PRIM1, CAMKMT,
E2F1, CD38, SAMD10, PHAX, ALG1, ACSS2, LKAAEAR1, TEX9, DNAJB8, LOC102723545, SLC9A1, HIKESHI, SUN5, BTRC, DNMBP, CRACR2B, AGTR1, H2AZ1, SPTA1, RGS10, MMP25, ITGB1BP2, MRRF, LRP3, CRLF2,
CPPED1, ABCG1, ENTPD3, FOXD1, REEP4, ENDOV, SLC36A4, MS4A7, NXF1, DENND5B, FYRD1, PAM16, NFE2, DHX38, ARL9, PCMTD1, TNFSF12, TRIM37, XKR9, ZFAT, RGCC, EXO5, AHCYL1, HSPB7, PHGDH,
GNAZ, GFOD2, PLCH2, BARX1, ABHD5, ROR2, FBXO16, MMP8, CIB4, PLD5, RASA3, MBNL1, FBXO7, ARL13B, XPO4, CPEB2, ZMAT1, FOXI2, CST9L, PTPRE, GUCA1B, FRRS1, ZCCHC24, KCNH5, URI1,
IL38, BCCIP, XPOT, TSC1, GOLPH3L, APEX1, FLI1, LINGO4, FAAP100, THAP7, BACC1, SRGAP2, FUNDC1, ATP13A2, MYRFL, DPYD, MCM5, GPR84, GDAP1L1, KCNK5, LZTS2, ARHGEF1, OIT3, EML4, CAVIN4,
RNASE11, GHITM, NXPH4, N4BP2, ECI2, CYP2R1, MATCAP2, HGS, DNASE1, PSMD6, C6orf136, GRIP2, CLCA2, B3GALT5, TRAPPC2L, CASP3, CNTRL, NFS1, YTHDF1, RTN3, ZNF559-ZNF177, CHRNG, SLC25A30, FBXO28, ACSF3,
NSD1, ALDH7A1, MAIP1, TBC1D2, TRAF2, VWA5A, ADRM1, KBTBD11, KCNMB2, BHMT2, ATP1A4, SH2D4A, TRMT112, ATP6V0D2, ZNF212, PNLIP, HAPSTR1, RAB3A, LOXL2, TBC1D10B, BEST2, EXOC3L2, DHH, SHH, HOXC4,
BRCC3, GFUS, HMGB4, HARS2, HERPUD1, UGT8, SGIP1, HERC4, IFITM5, DRC5, TIMM8B, LOC100505478, SEC24C, SDHAF2, SQSTM1, ZNF511, TANGO2, COA8, TMC8, CAPN5, SNAP25, COL20A1, ZBTB22, SRPRA, EP300,
RHBDD3, SVIP, INPP5B, ZNG1A, SLC12A9, MYH4, KPNA1, FLYWCH1, CD22, VPS37A, P3H4, MTUS2, CDH3, NUP107, PTTG1, USP25, TSC22D4, GPR137C, LIX1, KIFC1, ZNF639, GJB5, MOCOS, SPMIP10, TBC1D5,
VIPAS39, ACSL6, MLXIPL, DMRT3, KCTD5, FBXL20, PLEKHD1, ST8SIA6, UTRN, UQCC6, RETREG3, FGF12, CBX8, SYNGR4, HOXB3, TSLIG3C, TULP4, NUDT9, CA14, NTF4, GJC3, GIGYF1, IL12RB2, MAP7D1, A4GALT,
IL17RD, CPVL, LAMTOR4, SCG3, NSMCE2, ZBTB26, METAP2, HOXD3, MYBBP1A, ULK1, HCFC1R1, FOXP3, WNK1, ZNHIT6, GGACT, MEDAG, C5orf47, DNAJB12, C1orf116, NAA10, DTNBP1, MECR, PIPOX, SLC38A2, PFN2,
CDCA5, KAT2B, GNPDA1, ENGASE, RYR1, CD40LG, POLR3G, ZUP1, PNLIPRP1, CYP2C18, MICAL3, NUMB, FBXO46, BAHCC1, CLDND1, LRIG3, LCAT, HDAC2, SNX3, CYBC1, EBNA1BP2, OSBPL7, HOXB4, TAF1D, ISY1-RAB43,
PREPL, RSPH4A, NDRG4, GSC, NPVF, JPT2, YWHAZ, C12orf71, PAQR9, TRNAU1AP, LSM1, SP6, RIMS2, MED22, CASC3, ABCA3, P2RX3, FBLN2, DPP9, HILPDA, ST6GALNAC1, ANKRD11, MAPRE3, EZH2, PAN2,
GMNN, EAF1, CFD, ESRP2, LANCL1, PCDH9, ATP12A, LCOR, GABRB1, DUOXA1, UGT2A3, HEPH, TIRAP, PGBD1, SPMIP8, GBP2, PNPLA6, MGAT5B, DIP2B, ZNF444, TFPT, BOLA3, HNF1B, HEPACAM, INTS6L,
WIF1, NCAPH2, STK4, C1orf53, PLIN4, VIT, TTC39A, STOML2, GP9, CENPK, NDUFB3, CHMP4C, SPMAP2L, ADSS1, JMY, PRDX1, TRAPPC11, ANKIB1, FLNC, SNRNP35, GALNT5, GAS1, ANAPC1, NFE2L2, RPL4,
GADD45GIP1, STN1, TLR7, SPIRE2, ANKRD60, FGFR3, PKNOX1, XPA, SKA2, LRRIQ3, REM2, PRDM14, SMCR8, CCR5, KCNQ4, PIRT, LRRK1, SCOC, CNTN6, RRP9, RGS19, UNK, UTP6, FAM217B, PCSK6,
FFAR4, UBXN11, CHD1, ZNF367, KL, ACAP3, SLCO4A1, SKP1, TMC7, FNDC11, WWC2, ANKRD33, NFAT5, LOC100129361, PPP2CB, GPR68, MTMR3, LOC101928991, PSIP1, SPATA22, NCOA1, VPREB3, PKIG, PSMD12, PYGO2,
MPP1, DRAM2, NR1D1, RPP14, KRTAP13-2, CFDP1, ZNF597, DDX4, HTRA3, C9orf85, HIGD1A, KANK2, BCL7C, IQCF5

Low expression (671):
TBXT ARMCX2 MERTK TMCO6 PRR12 ATP6V1F PRMT6 ACER3 SETDB2 P4HA1 SYNGR1 TSNAX ANTXR1 ADGRG6 AHR TTK VPS26A WDR48 CGAS CBX7 RFX2 UPF1 ZNF236 GLT6D1 LLPH
SPCS1 DSG4 SLC25A21 CD69 PKM PCGF1 TLE3 RNF14 ZAP70 MLYCD MTTP FAM110A PPP1R9A KBTBD7 WRNIP1 TRPT1 CBY1 KLHL20 UBE2A FIBIN SETX RBM34 SLC25A27 NDUFS4 SERPINA9
TSGA13 TM9SF3 CXXC4 TNR VAMP3 ME3 RIT1 GPAT3 CREB3 MAU2 RCOR2 CHURC1 FEM1B IVNS1ABP DCAF13 C2CD4C MTFR1L RAB11FIP3 ZHX1 TUBGCP3 MN1 KIF18A FRY MISO1 YBX1
LACTB2 ADAMTS13 NDEL1 CPA3 EIF5A DCTN3 TMEM200A ERGIC1 SHE COL6A2 WDR26 CYC1 USP4 TEPSIN ECI1 TLN1 TMEM50A DTX2 ACAD10 MYSM1 RAB11FIP4 SUPT6H TMEM183A TRAPPC14 GRAMD1A
NAGLU LRRC45 CCDC117 TRIR SMAP2 SMG7 TMC5 PANK1 CPXM2 CCAR2 COPZ1 ELF1 CAMKK2 CMTR1 SUCO TCP11L2 POLB RAB23 NACC1 SMAP1 TDRD5 KPRP FOXO3 TFAM PRPS1L1
CDADC1 NIBAN1 CDK20 AGO3 ATXN7L1 LRRC41 DVL1 SUPT5H YBX3 SFI1 ECT2 MEA1 CLSTN3 SH3D19 ATP6V0D1 RCHY1 LRRC73 TMEFF2 ME2 RAD54L CFP XPC NME6 ARHGEF17 SLC25A42
SNX10 NR2C1 TRMT44 ARPC3 EIF3L ADGRV1 NCOA3 C1orf185 RPS14 CABIN1 TSPOAP1 RAD9B RBM12B TUBGCP2 MED27 DOHH FER AMMECR1L OR4Q3 CORT RAB1A NHLRC2 ARHGAP20 ARL6IP5 ARL2BP
PCDHGA6 TWSG1 GJA5 FXR1 GABRA1 PYGO1 PXDN FMO1 CCDC97 HERC1 CCDC28A FANK1 MIS12 TMEM256 PLCZ1 STX5 BANP SLCO4C1 MEN1 ATAD1 AGR3 RPL19 LOC100506944 SNAP29 SUN1
CKB RSPH3 PRXL2A CHAC2 CAMSAP2 DMAC1 VCF1 EIF4E2 MITD1 C1orf21 RPL31 MTA1 HYOU1 PHF13 RPL13 MCRIP1 EDEM3 AREL1 MFAP3 AIMP1 RHBDL1 CD53 ZNF25 PCBP4 TBC1D13
SH2D3C ST6GAL2 CBR4 CA5A RUBCN SCP2D1 CDPF1 LYRM4 SLC1A5 PSMB4 SUPV3L1 SAXO4 OSBP LECT2 SPATS2 ADIPOQ TP63 OXSM TMEM192 COTL1 FGA BANF1 PREP OTOS LIN37
TCTA MMS19 C2CD5 ANGPT4 DRAP1 NEIL1 RIMOC1 SAMD5 NRARP FLRT1 METTL16 MIEF2 APBB3 LRAT NEUROG2 EXOC7 SAYSD1 EIF2B2 SLC61A1 PPP4R4 ZNF287 GIGYF2 GPR50 BBS4 GSTP1
GOLM2 PDZRN4 SHPRH BAIAP2 CFAP74 BPIFA2 SYNGR2 TMEM38A TRPM6 INHA LTK LRP8 MAPK7 ARCN1 UBE2K ATM KIF15 LYPD8 ALDH6A1 BEX1 MYG1 CTBP1 SLAIN1 RNASEK RAP2A
ZC3HAV1 MFSD11 OR6A2 VPS33A SLC39A10 BZW1 WDR5 AGO1 PKP4 SLC1A7 SPRYD3 HNF4G VANGL1 SLC26A4 GPR142 SELENOW HNRNPK HECW2 CSNK1E EFCAB11 FMC1 RPL28 ACTG1 RNF10 SLC2A12
PRP4K ZIC4 SOS1 PACRGL RANBP1 CCSAP RPTOR BTAF1 RNASE2 IDO2 AWAT2 TM4SF5 TBC1D10C UBALD2 APEX2 BNIP5 REC114 FOXP4 FAM91A1 SLC16A12 BBS2 PTPRN2 PRSS37 ZC2HC1B DGKG
ZNF280D STOX1 ARHGEF26 ZNF226 ABCA13 SOAT1 KIN ARFGAP2 NUDT1 ZNF286A MBD3 CCDC25 TRIM55 NELL2 PPP1R37 DPY30 DCAF12 PACSIN1 KRAS TMED10 SIL1 RELCH MDM4 DYRK2 PEA15
TMEM219 FERMT2 TTC5 PIK3C2A TPST1 HEMGN BMP8A PTP4A3 MEX3D CYP3A5 MAPK8IP1 CTRC CEND1 NDUFAF3 GLB1 SLC30A1 TMED3 DBNDD2 SSR4 AP3M2 ANXA13 CST6 EXOC3L1 ERI1 SYT9
PHYH FERRY3 DYNC2LI1 HBS1L HEY1 SLC24A3 PIGY PPP1R1B DNAL4 OR52L1 VGLL2 TRMT2A ERCC1 XPNPEP1 SPRED1 VPS11 LIN52 ARID3B RNASET2 EGF NSD3 DCT AP1G1 NIN CD109
MCFD2 FCRLA TAS2R10 BORCS7 PFKM OR10W1 IRAK1BP1 FUNDC2 UQCC2 MYNN EME1 ARHGEF11 TMX2 UBR3 KEL RAB3GAP2 NT5DC2 SCAP COMMD10 ZNF416 NOTUM CIRSR UNKL CENPN CLP1
KPNB1 NOB1 C6orf62 PIANP TNFRSF17 SOX18 RARG SEMA3C ARK2C CYP4F22 GRN POLDIP3 NOPCHAP1 CGREF1 TAB3 STRAP PIK3IP1 POMGNT1 RHPN1 SNX9 CLEC7A PHYKPL CD247 NUDC TMEM245
C6orf141 ATG14 ALDH3A2 LLGL2 HSBP1 RPL22 NEXN PSMA1 LAMP2 ZDHHC4 ZNF627 DMTF1 C7 MRPL50 LIPG ETFDH ATP6V0B HDGFL2 FMO2 ZNF777 SAMD11 PPME1 NOL4 MAGEB18 CALHM2
FKBP1A SFXN2 ZWINT TNN GIPC1 LMBRD1 PRAG1 SLC25A19 RHOT2 SNCG FAM216A HSD3B7 RPS3 LHFPL4 RAB24 ENOX1 DHX35 GMEB1 CDIPT C10orf53 MCL1 CYBB NWD1 FAM229B MARCHF10
GJB4 DCTN4 PSME3IP1 ARFGAP3 LRP6 SNX7 PALM CPSF1 BTBD7 COG2 STEEP1 DDX24 ADAMTS15 PM20D1 SCN2B ATP6V1H RITA1 REEP2 PHLDA1 ETF1 LRRC58 NGRN RNF180 ARL3 SAMD4B
WFIKKN2 METTL1 PGRMC2 THAP12 KIF23 RPTN ZNF830 GBP6 METTL13 FHIP2A RAB8B PXK ANKRD46 MRPL17 ZW10 EMC3 SLC25A32 RSPO1 KCTD2 NIBAN2 DDO SLC6A20 SETD3 SLC35A1 VTI1B
AUP1 PHTF2 DNAJB11 EPHX1 MARCO ZNF565 TBCK SMG8 SDK2 NCAPG2 CDC42EP2 ANKS3 ASPSCR1 COPZ2 VPS26B MTFP1 SLC30A8 UPB1 DDB2 MADD DLGAP4 CRISP1 CNOT1 CCNK LTBP4
SH2B1 UTS2R NAGPA NPAS1 GPR179 LAMA1 BUB3 NCAN MTCH1 RNF169 CHST10 LOXL3 STK38 GRK6 PTK2 COMT SFSWAP NIPSNAP1 PDC GRB7 DNAH8 HRAS PXYLP1 RAI1 SV2A
ZP2 EPS8L2 IQUB AGR2 SPATA24 VMAC TRIM32 TMEM204 PI4KA NPEPPS CYB5R4 PTPRO LIF LDHC EEF1B2 PARP12 SMPD1 SH3GLB2 YPEL2 TMEM138 SRSF3 BBS9 PDE4DIP CYP11A1 SYS1
PPRC1 PTPRJ ARID4A PLA2G4E POU2AF1 CHCHD3 SPECC1L CGGBP1 ACTRT2 GNAO1 CCNYL1 CBLL1 IBTK PDCD4 MRPS31 PGC EBPL IQCC SH3BP2 SQLE SDHC
